# PMC10740511__F4

Organism: Homo sapiens
Source: Harmonizome dataset PFOCR Pathway Figure Associations 2024
Set type: pathway
Association: protein-pathway associations extracted from figures in published literature
Measurement: association by literature curation

Identification of Potential miRNA–mRNA Regulatory Network Associated with Growth and Development of Hair Follicles in Forest Musk Deer (Pathway Figure Optical Character Recognition, )

Genes (31):
- CREBBP (CREB binding lysine acetyltransferase)
- CTBP1 (C-terminal binding protein 1)
- DLL3 (delta like canonical Notch ligand 3)
- DTX1 (deltex E3 ubiquitin ligase 1)
- DTX2 (deltex E3 ubiquitin ligase 2)
- DTX3 (deltex E3 ubiquitin ligase 3)
- DTX3L (deltex E3 ubiquitin ligase 3L)
- DTX4 (deltex E3 ubiquitin ligase 4)
- DVL2 (dishevelled segment polarity protein 2)
- DVL3 (dishevelled segment polarity protein 3)
- EP300 (EP300 lysine acetyltransferase)
- HDAC2 (histone deacetylase 2)
- HES1 (hes family bHLH transcription factor 1)
- HES5 (hes family bHLH transcription factor 5)
- JAG1 (jagged canonical Notch ligand 1)
- JAG2 (jagged canonical Notch ligand 2)
- KAT2A (lysine acetyltransferase 2A)
- KAT2B (lysine acetyltransferase 2B)
- MAML2 (mastermind like transcriptional coactivator 2)
- MAML3 (mastermind like transcriptional coactivator 3)
- MFNG (MFNG O-fucosylpeptide 3-beta-N-acetylglucosaminyltransferase)
- NCOR2 (nuclear receptor corepressor 2)
- NOTCH1 (notch receptor 1)
- NOTCH2 (notch receptor 2)
- NOTCH4 (notch receptor 4)
- NUMB (NUMB endocytic adaptor protein)
- NUMBL (NUMB like endocytic adaptor protein)
- PSEN1 (presenilin 1)
- PSEN2 (presenilin 2)
- RBPJL (recombination signal binding protein for immunoglobulin kappa J region like)
- SNW1 (SNW domain containing 1)

Study: PMC10740511
Link: https://pfocr.wikipathways.org/figures/PMC10740511__F4.html
